Organism: Homo sapiens
Source: ChEA3 tissue library, hematopoietic
Content: genes co-expressed with the factor in samples of this tissue

Co-expressed genes (300):
KIFC3, FAM228B, GNAL, SYTL2, SYT12, SLC26A11, GNRHR2, RP11-177B4.1, IGHVII-30-43, SLC22A25, FGF13, ADGRG2, CHST12, RP11-153I24.5, LIX1, HYAL4, ERBB2, CH17-78J1.1, ZNF554, TRIM73, GSDMA, CCDC90B, NR1I3, MIPOL1, EFCAB3,
CTD-2298J14.1, SCN3A, DOCK8-AS1, RP11-381O7.3, APBA1, SLC35E3, ZFR2, CYP3A5, ZNF200, CNDP1, TMEM45B, STOML1, MYO15A, SAG, H2BC26, ABCA9, C4orf36, RDH16, KCNA7, MRPS5, HTRA4, ZNF517, ADAMTSL3, RP11-536C10.3, VGLL3,
NUBPL, GPR157, KLRD1, RP5-1099C19.2, KIAA2012, GEMIN6, MOBP, AVIL, AL662852.1, AL929561.1, BX248413.1, CR388407.1, CR547123.1, CR933783.1, SCD5, DNAH9, RP11-111M22.2, KIAA1328, RP11-386I23.1, ZNF471, PKNOX1, ATP10B, TLCD2, RP11-402K9.1, UTS2B,
NWD1, ARHGAP28, FAM221A, HTN1, RPAP2, ADCY2, PLPP2, SLC46A1, GRIK2, RP11-217O12.1, NAV3, ZBTB8B, DGKB, FBXO15, IYD, PMS1, RASEF, TCTN1, RP11-574E24.3, INTU, DAAM2, CYP4F11, TIPE3, EFCAB11, RP11-109F19.1,
SCIN, RP11-350G24.2, ACOT11, CDKL5, NPTX1, ABAT, FOXK1, LGALS4, SPIRE2, SERTAD4BP, IZUMO2, UNGP1, RP11-774G5.1, PKD1L2, WTIP, AC156455.2, RIMS2, BICRA, RP11-551L14.4, KCNH6, IL21, SOX13, INMT, IL38, NME7,
RP3-449O17.1, SH2D3A, RP11-286N22.8, ZNF429, SSTR2, C4BPB, TMEM266, DISP2, CHST9, MYOM3, MS4A10, RP11-782E2.2, FAM47E, EMP2, AC008072.1, ADAMTS16, VN1R65P, KCNJ6, ZNF70, RPL3L, FGGY, PTP4A1P5, LRMDA, MINAR2, AC107081.1,
PCDHA4, RP11-646I6.3, BRWD1P3, FLRT2, CDCA4P2, RP11-455G16.1, ADGRF1, GAPDHP36, DAW1, SLC4A8, ZNF285, FRK, CTD-3216D2.4, CA5A, RPS6KL1, ZNF519, PIN1P1, LL22NC03-84E4.13, SLC19A3, BARX2, SRARP, TNFRSF19, FAM151A, DNAH7, C2orf81,
UNC80, TNFRSF9, EYA4, ANKS1B, CSPG4P12, ZSWIM1, TSPAN10, ETFBKMT, RP11-606M12.1, RP11-570L14.1, RP11-333E13.4, FBXO48, SYT14, DENND2C, SERBP1P2, ACBD7, RP11-313I2.6, GALNTL5, SYNPO2L, ARL10, SERBP1P4, SLC14A2, SFR1, HSPE1P20, MAST1,
AAK1, GGT5, LRRC10, RP11-187E13.3, MYO10, AMN1, SLC1A6, GFOD2, PCDHB1, C15orf40, MYORG, AACS, RP11-465K4.4, CFAP221, TPD52L1, CDC20B, KB-1980E6.2, COL9A1, ATP1A4, AC092580.1, RP11-716D19.1, IRAK2, RP1-27O5.3, RBFA, RP11-252A24.2,
C1QL1P1, PDE11A, PTPN14, CCR4, GREB1, ANKRD42, PCDHA10, ST8SIA5, CYB5R4, CACNA1A, AC073072.1, OFD1P15Y, KLB, AL023806.1, ZBTB8A, ZNF385C, LTO1, HCAR1, ADAMTS4, LIMK1, ZNF793, STMND1, RARRES2P8, OR4F28P, CTB-159G17.3,
DACT3, FOXP1, ERBB4, OFD1P8Y, DMKN, DNAI4, AC129778.2, GJC1, SERAC1, ZNF556, RP11-95I19.2, PPARG, C5AR2, FAM9C, MDS2, TACC2, STAP2, WNT9B, GLRA3, ZNF273, APBA3, BMPR1A, CP, ZC3H12D, PEX26,
ZNF383, PTPN3, OPRD1, ASPA, USHBP1, PTPRK, RPH3A, PSPN, PDE6A, FAM106A, CYP4F8, IFT22, CFAP92, DAPK2, WDPCP, ZNF713, STK3, YIPF4, ZFP42, FGF1, TEX9, SLC25A53, DLK2, C16orf89, CYP46A1

Transcription factor: ZNF486 (zinc finger protein 486)
